microRNA set: B-1 B cell lineage commitment (GO:0002336)
Species: Mus musculus
Database: miEAA, GO Annotations indirect mature

microRNAs (3):
- mmu-miR-669d-5p
- mmu-miR-3473c
- mmu-miR-345-3p
